Organism: Bos taurus
Source: Gene Ontology annotations
Aspect: molecular function
Evidence codes: IBA biological aspect of ancestor; IEA electronic annotation; ISS sequence or structural similarity

Genes annotated directly (9):
- CPSF6 (cleavage and polyadenylation specific factor 6): enables, IEA; ISS
- EIF6 (eukaryotic translation initiation factor 6): enables, IBA; IEA
- LTN1 (listerin E3 ubiquitin protein ligase 1): enables, IBA
- MRRF (mitochondrial ribosome recycling factor): enables, IBA
- MTRFR (mitochondrial translation release factor in rescue): enables, IEA
- NEMF (nuclear export mediator factor): enables, IEA
- NMD3 (NMD3 ribosome export adaptor): enables, IEA; IBA
- OLA1 (Obg like ATPase 1): enables, IEA
- ZNF574 (zinc finger protein 574): enables, ISS; IEA

Further genes annotated to more specific terms (3):
MALSU1, MPV17L2, NDUFAB1

GO term: ribosomal large subunit binding
Binding to a large ribosomal subunit.
Identifier: GO:0043023
Parent terms: is a ribosome binding
Child terms with annotated genes: mitochondrial large ribosomal subunit binding (3)
